Organism: Caenorhabditis elegans
Source: Alliance of Genome Resources disease annotations
Evidence codes: IEA electronic annotation

Associated genes (1):
- apr-1 (Adenomatous polyposis coli protein;Adenomatous polyposis coli protein-related protein 1): implicated via orthology, IEA based on APC (Hsa)

Disease: hereditary desmoid disease
A syndrome characterized by extraintestinal manifestation of familial adenomatous polyposis that has material basis in in some cases by extreme 3' mutation in APC on 5q22.2.
Identifier: DOID:0111349
Synonyms: desmoid tumor caused by somatic mutation; familial infiltrative fibromatosis; FIF
Parent terms: is a familial adenomatous polyposis; is a Abdominal Neoplasms; is a Aggressive Fibromatosis
